Organism: Mus musculus
Source: miEAA, GO Annotations indirect mature

microRNAs (257):
mmu-let-7a-5p, mmu-let-7b-5p, mmu-let-7c-5p, mmu-let-7d-5p, mmu-let-7e-5p, mmu-let-7f-5p, mmu-let-7g-5p, mmu-let-7i-5p, mmu-miR-101a-3p, mmu-miR-101b-3p, mmu-miR-103-3p, mmu-miR-105, mmu-miR-106b-5p, mmu-miR-10a-5p, mmu-miR-10b-5p, mmu-miR-1188-5p, mmu-miR-1192, mmu-miR-1194, mmu-miR-1195, mmu-miR-1199-5p, mmu-miR-124-3p, mmu-miR-125a-5p, mmu-miR-125b-5p, mmu-miR-1264-3p, mmu-miR-126a-5p,
mmu-miR-127-3p, mmu-miR-128-3p, mmu-miR-129-1-3p, mmu-miR-129-2-3p, mmu-miR-129-5p, mmu-miR-132-3p, mmu-miR-134-5p, mmu-miR-136-5p, mmu-miR-137-3p, mmu-miR-138-5p, mmu-miR-139-5p, mmu-miR-140-5p, mmu-miR-143-3p, mmu-miR-143-5p, mmu-miR-144-3p, mmu-miR-146a-5p, mmu-miR-149-5p, mmu-miR-150-5p, mmu-miR-155-5p, mmu-miR-15a-5p, mmu-miR-17-5p, mmu-miR-181a-5p, mmu-miR-181b-5p, mmu-miR-1839-3p, mmu-miR-185-5p,
mmu-miR-1894-3p, mmu-miR-1896, mmu-miR-18a-5p, mmu-miR-18b-5p, mmu-miR-1906, mmu-miR-190a-5p, mmu-miR-1912-3p, mmu-miR-192-5p, mmu-miR-1931, mmu-miR-1933-3p, mmu-miR-193a-3p, mmu-miR-193b-3p, mmu-miR-1941-5p, mmu-miR-1943-5p, mmu-miR-1955-5p, mmu-miR-1958, mmu-miR-1961, mmu-miR-1971, mmu-miR-1981-5p, mmu-miR-19a-3p, mmu-miR-19b-3p, mmu-miR-1b-5p, mmu-miR-200a-3p, mmu-miR-200b-3p, mmu-miR-200c-3p,
mmu-miR-202-3p, mmu-miR-204-5p, mmu-miR-205-5p, mmu-miR-208a-5p, mmu-miR-210-3p, mmu-miR-211-5p, mmu-miR-214-3p, mmu-miR-215-5p, mmu-miR-2183, mmu-miR-21a-3p, mmu-miR-22-5p, mmu-miR-223-3p, mmu-miR-24-3p, mmu-miR-26a-5p, mmu-miR-290a-3p, mmu-miR-290a-5p, mmu-miR-291a-3p, mmu-miR-292a-3p, mmu-miR-292a-5p, mmu-miR-294-3p, mmu-miR-295-3p, mmu-miR-297a-5p, mmu-miR-297b-3p, mmu-miR-297b-5p, mmu-miR-297c-5p,
mmu-miR-298-5p, mmu-miR-29a-3p, mmu-miR-29b-1-5p, mmu-miR-29b-3p, mmu-miR-301b-3p, mmu-miR-302a-3p, mmu-miR-302b-3p, mmu-miR-302d-3p, mmu-miR-3064-5p, mmu-miR-3065-5p, mmu-miR-3066-5p, mmu-miR-3067-5p, mmu-miR-3070-2-3p, mmu-miR-3070-3p, mmu-miR-3071-5p, mmu-miR-3073a-5p, mmu-miR-3074-5p, mmu-miR-3076-3p, mmu-miR-3077-3p, mmu-miR-3082-5p, mmu-miR-3085-3p, mmu-miR-3087-3p, mmu-miR-3089-5p, mmu-miR-3090-3p, mmu-miR-3097-3p,
mmu-miR-30a-5p, mmu-miR-30b-5p, mmu-miR-30c-5p, mmu-miR-30d-5p, mmu-miR-30e-5p, mmu-miR-3102-3p, mmu-miR-3106-5p, mmu-miR-3110-5p, mmu-miR-3113-5p, mmu-miR-324-3p, mmu-miR-325-3p, mmu-miR-328-3p, mmu-miR-329-3p, mmu-miR-331-3p, mmu-miR-335-3p, mmu-miR-337-5p, mmu-miR-338-5p, mmu-miR-339-5p, mmu-miR-340-5p, mmu-miR-342-3p, mmu-miR-343, mmu-miR-344-3p, mmu-miR-344c-3p, mmu-miR-344d-3p, mmu-miR-344e-3p,
mmu-miR-3470a, mmu-miR-3470b, mmu-miR-3473a, mmu-miR-3473b, mmu-miR-3473c, mmu-miR-3473d, mmu-miR-3475-3p, mmu-miR-34b-5p, mmu-miR-351-5p, mmu-miR-3572-3p, mmu-miR-362-3p, mmu-miR-362-5p, mmu-miR-363-5p, mmu-miR-369-3p, mmu-miR-374b-5p, mmu-miR-377-3p, mmu-miR-378a-3p, mmu-miR-384-5p, mmu-miR-3971, mmu-miR-410-3p, mmu-miR-425-5p, mmu-miR-429-3p, mmu-miR-434-3p, mmu-miR-448-3p, mmu-miR-450b-5p,
mmu-miR-453, mmu-miR-466a-3p, mmu-miR-466b-3p, mmu-miR-466c-3p, mmu-miR-466d-3p, mmu-miR-466d-5p, mmu-miR-466e-3p, mmu-miR-466f-3p, mmu-miR-466g, mmu-miR-466i-3p, mmu-miR-466i-5p, mmu-miR-466k, mmu-miR-466l-3p, mmu-miR-466l-5p, mmu-miR-466m-3p, mmu-miR-466n-3p, mmu-miR-466o-3p, mmu-miR-466p-3p, mmu-miR-466q, mmu-miR-467a-5p, mmu-miR-467f, mmu-miR-467g, mmu-miR-493-3p, mmu-miR-495-3p, mmu-miR-500-3p,
mmu-miR-501-3p, mmu-miR-504-5p, mmu-miR-5098, mmu-miR-5101, mmu-miR-5110, mmu-miR-5119, mmu-miR-5123, mmu-miR-5125, mmu-miR-5127, mmu-miR-5135, mmu-miR-539-5p, mmu-miR-541-5p, mmu-miR-544-5p, mmu-miR-546, mmu-miR-582-5p, mmu-miR-653-5p, mmu-miR-654-3p, mmu-miR-665-3p, mmu-miR-669b-5p, mmu-miR-669f-3p, mmu-miR-669h-3p, mmu-miR-669i, mmu-miR-669j, mmu-miR-669k-3p, mmu-miR-669m-3p,
mmu-miR-674-5p, mmu-miR-677-5p, mmu-miR-686, mmu-miR-690, mmu-miR-691, mmu-miR-692, mmu-miR-693-3p, mmu-miR-697, mmu-miR-702-3p, mmu-miR-703, mmu-miR-706, mmu-miR-709, mmu-miR-717, mmu-miR-743a-3p, mmu-miR-743b-3p, mmu-miR-758-3p, mmu-miR-759, mmu-miR-761, mmu-miR-762, mmu-miR-7a-1-3p, mmu-miR-7a-2-3p, mmu-miR-7b-5p, mmu-miR-804, mmu-miR-875-3p, mmu-miR-876-3p,
mmu-miR-876-5p, mmu-miR-878-5p, mmu-miR-882, mmu-miR-883a-3p, mmu-miR-883b-3p, mmu-miR-9-5p, mmu-miR-98-5p

microRNA set: microtubule binding (GO:0008017)
